Gene list: HP_ABSENT_EARLOBE
Species: Homo sapiens
Database: MSigDB 2026.2.Hs, Human Phenotype Ontology
Description: Absent earlobe. Absence of fleshy non-cartilaginous tissue inferior to the tragus and incisura. [https://orcid.org/0000-0002-0736-9199, PMID:19152421]
Exact source: HP:0000387

Members (24):
- ATR (ATR checkpoint kinase)
- ATRIP (ATR interacting protein)
- B4GALT7 (beta-1,4-galactosyltransferase 7)
- CENPE (centromere protein E)
- CEP152 (centrosomal protein 152)
- CEP295 (centrosomal protein 295)
- CEP63 (centrosomal protein 63)
- COL3A1 (collagen type III alpha 1 chain)
- CPAP (centrosome assembly and centriole elongation protein)
- CREBBP (CREB binding lysine acetyltransferase)
- DNA2 (DNA replication helicase/nuclease 2)
- EP300 (EP300 lysine acetyltransferase)
- ESCO2 (establishment of sister chromatid cohesion N-acetyltransferase 2)
- HMX1 (H6 family homeobox 1)
- KMT2B (lysine methyltransferase 2B)
- NIN (ninein)
- NSMCE2 (NSE2 SUMO ligase component of SMC5/6 complex)
- NUP85 (nucleoporin 85)
- PCNT (pericentrin)
- PLK4 (polo like kinase 4)
- POLR3A (RNA polymerase III subunit A)
- RBBP8 (RB binding protein 8, endonuclease)
- TRAIP (TRAF interacting protein)
- ZNF407 (zinc finger protein 407)
